# resistance to chemicals: decreased (cordycepin))

Organism: Saccharomyces cerevisiae S288C
Source: Saccharomyces Genome Database phenotype annotations

Genes whose perturbation gives this phenotype (8):
- CTK1 (cyclin-dependent serine/threonine protein kinase CTK1): null, classical genetics PMID:19324962
- YSH1 (cleavage polyadenylation factor subunit YSH1): conditional, classical genetics PMID:19324962
- RNA14 (cleavage polyadenylation factor subunit RNA14): conditional, classical genetics PMID:19324962
- RNA15 (Rna15p): conditional, classical genetics PMID:19324962
- REF2 (RNA-processing protein REF2): null, classical genetics PMID:19324962
- SSU72 (RNA polymerase II subunit A C-terminal domain phosphatase): conditional, classical genetics PMID:19324962
- KIN28 (TFIIH complex serine/threonine-protein kinase subunit KIN28): conditional, classical genetics PMID:19324962
- RPO21 (DNA-directed RNA polymerase II core subunit RPO21): unspecified, classical genetics PMID:19324962

Parent terms: is a resistance to chemicals: decreased
